PMC3675380 F1
Homo sapiens, Enrichr library PFOCR Pathways 2023

Study: PMC3675380
Set type: genes read from a pathway figure of a published paper
Resource: https://pfocr.wikipathways.org/

Genes (21):
CD27, CD70, LTA, TNF, TNFRSF14, TNFRSF18, TNFRSF1B, TNFRSF25, TNFRSF4, TNFRSF8, TNFRSF9, TNFSF14, TNFSF15, TNFSF18, TNFSF4, TNFSF8, TNFSF9, TRAF1, TRAF2, TRAF3, TRAF5
